Organism: Mus musculus
Source: miEAA, miRPathDB GO Biological process mature

microRNAs (8):
mmu-miR-148b-3p mmu-miR-148a-3p mmu-miR-1960 mmu-miR-1948-3p mmu-miR-568 mmu-miR-378a-3p mmu-miR-509-5p mmu-miR-152-3p

microRNA set: positive regulation of inflammatory response
